GO term: cyclooxygenase pathway
Species: Sus scrofa
Database: Gene Ontology annotations
Description: The chemical reactions and pathways by which prostaglandins are formed from arachidonic acid, and in which prostaglandin-endoperoxide synthase (cyclooxygenase) catalyzes the committed step in the conversion of arachidonic acid to the prostaglandin-endoperoxides PGG2 and PGH2.
Identifier: GO:0019371
Parent terms: is a arachidonate metabolic process; part of prostaglandin biosynthetic process
Aspect: biological process
Evidence codes: IBA biological aspect of ancestor; IEA electronic annotation; IMP mutant phenotype

Genes annotated directly (4):
- BDKRB1 (bradykinin receptor B1): involved in, IMP (occurs in urinary bladder urothelium) PMID:23846981
- CTHRC1 (collagen triple helix repeat containing 1): involved in, IBA
- PTGS1 (prostaglandin-endoperoxide synthase 1): involved in, IBA; IEA
- PTGS2 (prostaglandin-endoperoxide synthase 2): involved in, IBA; IEA

Genes annotated directly: involved in, IEA (4):
- PRXL2B (peroxiredoxin like 2B)
- PTGES3 (prostaglandin E synthase 3)
- PTGES2 (prostaglandin E synthase 2)
- PTGIS (prostaglandin I2 synthase)
